# pyruvate decarboxylase activity

Organism: Saccharomyces cerevisiae S288C
Source: Gene Ontology annotations
Aspect: molecular function
Evidence codes: IBA biological aspect of ancestor; IDA direct assay; IEA electronic annotation; IGI genetic interaction; IMP mutant phenotype; RCA reviewed computational analysis

Catalysis of the reaction: a 2-oxo acid = an aldehyde + CO2.

Genes annotated directly (5):
- ARO10 (phenylpyruvate decarboxylase ARO10): enables, IBA; IEA
- PDC1 (indolepyruvate decarboxylase 1): enables, IDA PMID:23423327; IDA PMID:2404950; IBA; IEA; 8 more
- PDC5 (indolepyruvate decarboxylase 5): enables, IDA PMID:2185016; IGI with PDC1 PMID:2185016; IDA PMID:23423327; IBA; 9 more
- PDC6 (indolepyruvate decarboxylase 6): enables, IMP PMID:1744053; IDA PMID:23423327; IBA; IEA; 8 more
- THI3 (branched-chain-2-oxoacid decarboxylase THI3): enables, IEA

Identifier: GO:0004737
Parent terms: is a carboxy-lyase activity
